# regulation of motor neuron apoptotic process (GO:2000671)

Organism: Homo sapiens
Source: miEAA, GO Annotations indirect mature

microRNAs (74):
- hsa-let-7a-2-3p
- hsa-let-7g-3p
- hsa-let-7i-3p
- hsa-miR-106a-5p
- hsa-miR-106b-5p
- hsa-miR-1250-3p
- hsa-miR-1277-5p
- hsa-miR-129-1-3p
- hsa-miR-129-2-3p
- hsa-miR-1305
- hsa-miR-130a-3p
- hsa-miR-130b-3p
- hsa-miR-147a
- hsa-miR-153-5p
- hsa-miR-17-5p
- hsa-miR-190a-3p
- hsa-miR-20a-5p
- hsa-miR-20b-5p
- hsa-miR-210-3p
- hsa-miR-301a-3p
- hsa-miR-301b-3p
- hsa-miR-302c-3p
- hsa-miR-3117-5p
- hsa-miR-3145-5p
- hsa-miR-3153
- hsa-miR-329-3p
- hsa-miR-3609
- hsa-miR-3613-3p
- hsa-miR-362-3p
- hsa-miR-3666
- hsa-miR-3941
- hsa-miR-4295
- hsa-miR-4473
- hsa-miR-454-3p
- hsa-miR-4639-5p
- hsa-miR-4668-5p
- hsa-miR-4696
- hsa-miR-4796-3p
- hsa-miR-5011-5p
- hsa-miR-512-3p
- hsa-miR-514a-3p
- hsa-miR-514b-3p
- hsa-miR-519a-3p
- hsa-miR-519b-3p
- hsa-miR-519c-3p
- hsa-miR-519d-3p
- hsa-miR-520f-3p
- hsa-miR-526b-3p
- hsa-miR-548aa
- hsa-miR-548ah-5p
- hsa-miR-548ap-3p
- hsa-miR-548c-3p
- hsa-miR-548t-3p
- hsa-miR-552-5p
- hsa-miR-5580-3p
- hsa-miR-5589-3p
- hsa-miR-5695
- hsa-miR-570-3p
- hsa-miR-574-5p
- hsa-miR-582-5p
- hsa-miR-603
- hsa-miR-6505-5p
- hsa-miR-6733-5p
- hsa-miR-6739-5p
- hsa-miR-6776-3p
- hsa-miR-6818-5p
- hsa-miR-6832-3p
- hsa-miR-6867-5p
- hsa-miR-6871-5p
- hsa-miR-7-1-3p
- hsa-miR-7-2-3p
- hsa-miR-7850-5p
- hsa-miR-8485
- hsa-miR-93-5p
